Organism: Rattus norvegicus
Source: Gene Ontology annotations
Aspect: biological process
Evidence codes: ISO sequence orthology

Genes annotated directly (1):
- Trem1 (triggering receptor expressed on myeloid cells 1): acts upstream of or within, ISO

Genes annotated directly: involved in, ISO (4):
- Cd177 (CD177 molecule)
- Prtn3 (proteinase 3)
- Pecam1 (platelet and endothelial cell adhesion molecule 1)
- Jaml (junction adhesion molecule like)

GO term: neutrophil extravasation
The migration of a neutrophil from the blood vessels into the surrounding tissue.
Identifier: GO:0072672
Parent terms: is a cellular extravasation; is a neutrophil migration
